GO term: alternative oxidase activity
Species: Candida dubliniensis CD36
Database: Gene Ontology annotations
Description: Catalysis of the oxidation of ubiquinol by diverting electrons from the standard electron transfer chain, transferring them from ubiquinol to oxygen and generating water as the product.
Identifier: GO:0009916
Parent terms: is a oxidoreductase activity, acting on diphenols and related substances as donors, oxygen as acceptor
Aspect: molecular function
Evidence codes: IEA electronic annotation

Genes annotated directly (2):
- AOX1 (Aox1p): enables, IEA
- AOX2 (Aox2p): enables, IEA
